# abnormal bone remodeling

Organism: Mus musculus
Source: Mouse Genome Informatics, Mammalian Phenotype annotations of single-gene genotypes

aberrant process of the continuous turnover of bone matrix and mineral that involves a balance of resorption and reactive bone formation by osteoclasts and osteoblasts, respectively

Genes whose perturbation gives this phenotype (34):
- Abcb4 (ATP-binding cassette, sub-family B member 4): Abcb4<tm1Bor>/Abcb4<tm1Bor> PMID:23545228
- Acp5 (acid phosphatase 5, tartrate resistant): Acp5<tm1Ahdm>/Acp5<tm1Ahdm> PMID:8898228
- Camk4 (calcium/calmodulin-dependent protein kinase IV): Camk4<tm1Tch>/Camk4<tm1Tch> PMID:17128269
- Casp3 (caspase 3): Casp3<tm1Flv>/Casp3<+> PMID:15599395
- Csf1 (colony stimulating factor 1 (macrophage)): Csf1<op>/Csf1<op> PMID:8045348; Csf1<op>/Csf1<op> PMID:1262696
- Ctsk (cathepsin K): Ctsk<tm1Mbs>/Ctsk<tm1Mbs> PMID:16753017
- Dmp1 (dentin matrix protein 1): Dmp1<tm1Mis>/Dmp1<tm1Mis> PMID:21542006
- Fbn1 (fibrillin 1): Fbn1<tm3Rmz>/Fbn1<tm3Rmz> PMID:20729550
- Fbn2 (fibrillin 2): Fbn2<tm1Rmz>/Fbn2<tm1Rmz> PMID:20729550
- Frzb (frizzled-related protein): Frzb<tm1.1Fplu>/Frzb<tm1.1Fplu> PMID:18050203
- Galc (galactosylceramidase): Galc<twi>/Galc<twi> PMID:20441793
- Gc (vitamin D binding protein): Gc<tm1Nec>/Gc<tm1Nec> PMID:9916136
- Gsn (gelsolin): Gsn<tm1Djk>/Gsn<tm1Djk> PMID:10684249
- Ibsp (integrin binding sialoprotein): Ibsp<tm1Jeau>/Ibsp<tm1Jeau> PMID:18458111
- Il6 (interleukin 6): Il6<tm1Poli>/Il6<tm1Poli> PMID:8131749
- Khdrbs1 (KH domain containing, RNA binding, signal transduction associated 1): Khdrbs1<tm1Rchd>/Khdrbs1<tm1Rchd> PMID:16362077
- Ltbp3 (latent transforming growth factor beta binding protein 3): Ltbp3<tm1Bdvc>/Ltbp3<tm1Bdvc> PMID:11790802
- Mgp (matrix Gla protein): Mgp<tm1Kry>/Mgp<tm1Kry> PMID:23994172
- Mmp14 (matrix metallopeptidase 14 (membrane-inserted)): Mmp14<tm1Hbh>/Mmp14<tm1Hbh> PMID:14610065
- Ncoa1 (nuclear receptor coactivator 1): Ncoa1<tm1.1Hkaw>/Ncoa1<tm1.1Hkaw> PMID:15312245
- Npr3 (natriuretic peptide receptor 3): Npr3<tm1Unc>/Npr3<tm1Unc> PMID:10377427
- Pax8 (paired box 8): Pax8<tm1Pgr>/Pax8<tm1Pgr> PMID:17932107
- Rag1 (recombination activating 1): Rag1<tm1Mom>/Rag1<tm1Mom> PMID:17611620
- Sfrp4 (secreted frizzled-related protein 4): Sfrp4<tm1.1Lex>/Sfrp4<tm1.1Lex> PMID:27355534; Sfrp4<tm1.1Blan>/Sfrp4<tm1.1Blan> PMID:27355534
- Sost (sclerostin): Sost<tm1Lhe>/Sost<tm1Lhe> PMID:19419300
- Sparc (secreted acidic cysteine rich glycoprotein): Sparc<tm1Hwe>/Sparc<tm1Hwe> PMID:10749571
- Spon1 (spondin 1, (f-spondin) extracellular matrix protein): Spon1<tm1Gdpa>/Spon1<tm1Gdpa> PMID:24875054
- Sqstm1 (sequestosome 1): Sqstm1<tm1Keta>/Sqstm1<tm1Keta> PMID:29555685
- Suco (SUN domain containing ossification factor): Suco<Gt(KST050)Byg>/Suco<Gt(KST050)Byg> PMID:20440000
- Thra (thyroid hormone receptor alpha): Thra<tm1Syc>/Thra<+> PMID:24914936
- Tnfrsf11b (tumor necrosis factor receptor superfamily, member 11b (osteoprotegerin)): Tnfrsf11b<tm1Khs>/Tnfrsf11b<tm1Khs> PMID:16467704
- Tnfsf11 (tumor necrosis factor (ligand) superfamily, member 11): Tnfsf11<tm1(TNFSF11)Kost>/Tnfsf11<tm1(TNFSF11)Kost> PMID:19016581
- Tshr (thyroid stimulating hormone receptor): Tshr<hyt>/Tshr<hyt> PMID:17932107
- Tyrobp (TYRO protein tyrosine kinase binding protein): Tyrobp<tm1.1Viv>/Tyrobp<tm1.1Viv> PMID:15632019

Further genes annotated to more specific terms (145):
- 917M (917M)
- Adipoq (adiponectin, C1Q and collagen domain containing)
- Adrb2 (adrenergic receptor, beta 2)
- Ager (advanced glycosylation end product-specific receptor)
- Akr1a1 (aldo-keto reductase family 1, member A1)
- Alpl (alkaline phosphatase, liver/bone/kidney)
- Ank (progressive ankylosis)
- Ano5 (anoctamin 5)
- Ano6 (anoctamin 6)
- Apoe (apolipoprotein E)
- Atp6v0d2 (ATPase, H+ transporting, lysosomal V0 subunit D2)
- Atp6v1h (ATPase, H+ transporting, lysosomal V1 subunit H)
- Axin2 (axin 2)
- Bbln (bublin coiled coil protein)
- Bmal1 (basic helix-loop-helix ARNT like 1)
- Calca (calcitonin/calcitonin-related polypeptide, alpha)
- Ccdc154 (coiled-coil domain containing 154)
- Ccn3 (cellular communication network factor 3)
- Ccr2 (C-C motif chemokine receptor 2)
- Cd47 (CD47 antigen (Rh-related antigen, integrin-associated signal transducer))
- Cd68 (CD68 antigen)
- Cebpb (CCAAT/enhancer binding protein beta)
- Ciita (class II transactivator)
- Clcn7 (chloride channel, voltage-sensitive 7)
- Cldn18 (claudin 18)
- Clec2d (C-type lectin domain family 2, member d)
- Cnmd (chondromodulin)
- Cnot3 (CCR4-NOT transcription complex, subunit 3)
- Col12a1 (collagen, type XII, alpha 1)
- Col1a1 (collagen, type I, alpha 1)
- Crtap (cartilage associated protein)
- Cry2 (cryptochrome circadian regulator 2)
- Csf1r (colony stimulating factor 1 receptor)
- Cthrc1 (collagen triple helix repeat containing 1)
- Ctsl (cathepsin L)
- Cyp19a1 (cytochrome P450, family 19, subfamily a, polypeptide 1)
- Dcstamp (dendrocyte expressed seven transmembrane protein)
- Dpp3 (dipeptidylpeptidase 3)
- Eif2ak3 (eukaryotic translation initiation factor 2 alpha kinase 3)
- Enpp1 (ectonucleotide pyrophosphatase/phosphodiesterase 1)
- Esr1 (estrogen receptor 1 (alpha))
- Esrra (estrogen related receptor, alpha)
- Ezh2 (enhancer of zeste 2 polycomb repressive complex 2 subunit)
- Farp2 (FERM, RhoGEF and pleckstrin domain protein 2)
- Fasl (Fas ligand)
- Fblim1 (filamin binding LIM protein 1)
- Fgfr1 (fibroblast growth factor receptor 1)
- Fgfr2 (fibroblast growth factor receptor 2)
- Fgfr3 (fibroblast growth factor receptor 3)
- Fndc5 (fibronectin type III domain containing 5)
- Fosl2 (fos-like antigen 2)
- Fzd9 (frizzled class receptor 9)
- Gab2 (growth factor receptor bound protein 2-associated protein 2)
- Gja1 (gap junction protein, alpha 1)
- Gnptab (N-acetylglucosamine-1-phosphate transferase, alpha and beta subunits)
- Gpr55 (G protein-coupled receptor 55)
- Gpr65 (G-protein coupled receptor 65)
- Gpr68 (G protein-coupled receptor 68)
- Gsk3b (glycogen synthase kinase 3 beta)
- Gt(ROSA)26Sor (gene trap ROSA 26, Philippe Soriano)
- Gulp1 (GULP, engulfment adaptor PTB domain containing 1)
- Hcst (hematopoietic cell signal transducer)
- Hivep3 (human immunodeficiency virus type I enhancer binding protein 3)
- Htr1b (5-hydroxytryptamine (serotonin) receptor 1B)
- hydro
- Iapp (islet amyloid polypeptide)
- Ifitm5 (interferon induced transmembrane protein 5)
- Ifngr1 (interferon gamma receptor 1)
- Il11 (interleukin 11)
- Il1r1 (interleukin 1 receptor, type I)
- Il20ra (interleukin 20 receptor, alpha)
- Il6st (interleukin 6 signal transducer)
- Inpp4b (inositol polyphosphate-4-phosphatase, type II)
- Inpp5d (inositol polyphosphate-5-phosphatase D)
- Irak3 (interleukin-1 receptor-associated kinase 3)
- Irs1 (insulin receptor substrate 1)
- Itgb3 (integrin beta 3)
- Itln1 (intelectin 1 (galactofuranose binding))
- Jak1 (Janus kinase 1)
- Kitl (kit ligand)
- Kl (klotho)
- Lif (leukemia inhibitory factor)
- Limd1 (LIM domains containing 1)
- Lrp5 (low density lipoprotein receptor-related protein 5)
- Lrrk1 (leucine-rich repeat kinase 1)
- Ly6a (lymphocyte antigen 6 family member A)
- Mir185 (microRNA 185)
- Mitf (melanogenesis associated transcription factor)
- Naa10 (N(alpha)-acetyltransferase 10, NatA catalytic subunit)
- Nbr1 (NBR1, autophagy cargo receptor)
- Nlrp3 (NLR family, pyrin domain containing 3)
- Nos2 (nitric oxide synthase 2, inducible)
- Nos3 (nitric oxide synthase 3, endothelial cell)
- Notch2 (notch 2)
- Notch3 (notch 3)
- Nr3c1 (nuclear receptor subfamily 3, group C, member 1)
- Ostm1 (osteopetrosis associated transmembrane protein 1)
- Phex (phosphate regulating endopeptidase homolog, X-linked)
- Plekhm1 (pleckstrin homology and RUN domain containing M1)
- Plekho1 (pleckstrin homology domain containing O1)
- Pls3 (plastin 3 (T-isoform))
- Pmepa1 (prostate transmembrane protein, androgen induced 1)
- Ppard (peroxisome proliferator activator receptor delta)
- Ptger4 (prostaglandin E receptor 4 (subtype EP4))
- Pth (parathyroid hormone)
- Pth1r (parathyroid hormone 1 receptor)
- Pthlh (parathyroid hormone-like peptide)
- Ptprc (protein tyrosine phosphatase receptor type C)
- Ptpre (protein tyrosine phosphatase receptor type E)
- Rab33b (RAB33B, member RAS oncogene family)
- Rin3 (Ras and Rab interactor 3)
- Rps6ka3 (ribosomal protein S6 kinase A3)
- Runx2 (runt related transcription factor 2)
- Runx3 (runt related transcription factor 3)
- Sbno2 (strawberry notch 2)
- Scube3 (signal peptide, CUB domain, EGF-like 3)
- Sh3bp2 (SH3-domain binding protein 2)
- Siglec15 (sialic acid binding Ig-like lectin 15)
- Slc24a3 (solute carrier family 24 (sodium/potassium/calcium exchanger), member 3)
- Slc39a13 (solute carrier family 39 (metal ion transporter), member 13)
- Slc4a2 (solute carrier family 4 (anion exchanger), member 2)
- Smurf1 (SMAD specific E3 ubiquitin protein ligase 1)
- Snx10 (sorting nexin 10)
- Sostdc1 (sclerostin domain containing 1)
- Spp1 (secreted phosphoprotein 1)
- Src (src proto-oncogene, non-receptor tyrosine kinase)
- Stat1 (signal transducer and activator of transcription 1)
- Syk (spleen tyrosine kinase)
- Tcirg1 (T cell, immune regulator 1, ATPase, H+ transporting, lysosomal V0 protein A3)
- Thrb (thyroid hormone receptor beta)
- Tlr2 (toll-like receptor 2)
- Tm4sf19 (transmembrane 4 L six family member 19)
- Tmco1 (transmembrane and coiled-coil domains 1)
- Tmem178 (transmembrane protein 178)
- Tmem53 (transmembrane protein 53)
- Tmem64 (transmembrane protein 64)
- Tnfrsf11a (tumor necrosis factor receptor superfamily, member 11a, NFKB activator)
- Tnni2 (troponin I, skeletal, fast 2)
- Tob2 (transducer of ERBB2, 2)
- Traf6 (TNF receptor-associated factor 6)
- Usp1 (ubiquitin specific peptidase 1)
- Was (Wiskott-Aldrich syndrome)
- Wdr1 (WD repeat domain 1)
- Wwox (WW domain-containing oxidoreductase)
- Zfp467 (zinc finger protein 467)

Identifier: MP:0002998
Parent terms: is a abnormal skeleton physiology
Child terms with annotated genes: abnormal osteoclast physiology (73); abnormal bone resorption (75); abnormal osteoblast physiology (68); abnormal ossification involved in bone remodeling (1)
